Organism: Mus musculus
Source: Mouse Genome Informatics, Mammalian Phenotype annotations of single-gene genotypes

Genes whose perturbation gives this phenotype (3):
- Cpeb2 (cytoplasmic polyadenylation element binding protein 2): Cpeb2<tm1.2Yshu>/Cpeb2<tm1.2Yshu> PMID:27810937
- Gfra2 (glial cell line derived neurotrophic factor family receptor alpha 2): Gfra2<tm1Jmi>/Gfra2<tm1Jmi> PMID:17585017
- Nrtn (neurturin): Nrtn<tm1Jmi>/Nrtn<tm1Jmi> PMID:10069332

Phenotype: abnormal parasympathetic neuron morphology
any structural anomaly of the neurons of the autonomic nervous system that are responsible for innervation of smooth muscle, cardiac muscle and glands
Identifier: MP:0001037
Parent terms: is a abnormal sensory neuron morphology; is a abnormal parasympathetic system morphology
